# photoreceptor cell development

Organism: Xenopus tropicalis
Source: Gene Ontology annotations
Aspect: biological process
Evidence codes: IEA electronic annotation

Development of a photoreceptor, a cell that responds to incident electromagnetic radiation, particularly visible light.

Genes annotated directly (1):
- kif3b (kinesin family member 3B): acts upstream of or within, IEA

Further genes annotated to more specific terms (10):
poc5, cfap418, mak, rpgrip1l, ush1c, rpgrip1, rp1l1, pcare, dzank1, rdh13

Identifier: GO:0042461
Synonyms: photoreceptor morphogenesis
Parent terms: is a neuron development; part of photoreceptor cell differentiation
Child terms with annotated genes: photoreceptor cell morphogenesis (1); photoreceptor cell outer segment organization (3); eye photoreceptor cell development (6)
